PMC4196521-NEG-28-053-s1.pdf-16-HOXA5 HOXA5
Homo sapiens, Enrichr library Rummagene transcription factors

Study: PMC4196521
Set type: gene sets mined from supplementary tables of open-access papers
Resource: https://rummagene.com/

Genes (21):
IFNA10, IFNA5, IFNA16, IFNA6, IFNA17, HSD17B6, IFNA2, IFNA8, HTR2C, IDS, IFNA4, IFNA1, HSD17B12, HTR4, HS1BP3, HSD17B1, IFNA13, IFNA14, IFNA7, HPSE, IFNA21
